TIPRL
Homo sapiens, miEAA, NPInter mature

microRNAs (44):
hsa-miR-200c-3p hsa-miR-144-3p hsa-miR-892a hsa-miR-561-3p hsa-miR-320a-3p hsa-miR-4276 hsa-miR-548t-5p hsa-miR-200b-3p hsa-miR-1229-3p hsa-miR-429 hsa-miR-130a-3p hsa-miR-548o-3p hsa-miR-579-3p hsa-miR-552-3p hsa-miR-651-5p hsa-miR-942-5p hsa-miR-627-5p hsa-miR-93-3p hsa-miR-320b hsa-miR-205-3p hsa-miR-934 hsa-miR-23a-3p hsa-miR-570-3p hsa-miR-103a-2-5p hsa-miR-516a-3p
hsa-miR-758-3p hsa-miR-548n hsa-miR-320c hsa-miR-342-3p hsa-miR-875-3p hsa-miR-1258 hsa-miR-518c-3p hsa-miR-23b-3p hsa-miR-924 hsa-miR-654-3p hsa-miR-320d hsa-miR-641 hsa-miR-581 hsa-miR-335-3p hsa-miR-3198 hsa-miR-516b-3p hsa-miR-495-3p hsa-miR-1282 hsa-miR-1299
